# Farber Lipogranulomatosis

Organism: Homo sapiens
Source: DisGeNET, all sources
Class: Disease or Syndrome

Score 0.3 or more (2):
- ASAH1 (N-acylsphingosine amidohydrolase 1)
- SOD2 (superoxide dismutase 2)

Score below 0.1, mostly text-mined (5):
SMPD1, GALC, PSAP, CCL2, NLRP3

UMLS: C0268255
